Organism: Homo sapiens
Source: Probes & Drugs

Targets (7):
- CCNE1 (cyclin E1): biochemical pActivity 5.27
- CDK2 (cyclin dependent kinase 2): biochemical pActivity 5.27
- FLT3 (fms related receptor tyrosine kinase 3): inhibitor; biochemical pActivity 7.26
- ILK (integrin linked kinase): inhibitor; biochemical pActivity 5.72
- MAP2K1 (mitogen-activated protein kinase kinase 1): inhibitor; biochemical pActivity 5.73
- MYLK3 (myosin light chain kinase 3): inhibitor; biochemical pActivity 5.89
- TNIK (TRAF2 and NCK interacting kinase): inhibitor; biochemical pActivity 5.97

Compound: RO0272159-000
